short-term memory
Canis lupus familiaris, Gene Ontology annotations

The memory process that deals with the storage, retrieval and modification of information received a short time (up to about 30 minutes) ago. This type of memory is typically dependent on direct, transient effects of second messenger activation.

Identifier: GO:0007614
Parent terms: is a memory
Aspect: biological process
Evidence codes: IEA electronic annotation

Genes annotated directly (3):
- CALB1 (calbindin 1): involved in, IEA
- CUX2 (cut like homeobox 2): involved in, IEA
- NPAS4 (neuronal PAS domain protein 4): involved in, IEA
